# proteasome regulatory particle binding

Organism: Bos taurus
Source: Gene Ontology annotations
Aspect: molecular function
Evidence codes: IEA electronic annotation

Binding to a proteasome regulatory particle.

Genes annotated directly (2):
- UBLCP1 (ubiquitin like domain containing CTD phosphatase 1): enables, IEA
- UBXN1 (UBX domain protein 1): enables, IEA

Identifier: GO:1904855
Synonyms: PA700-dependent proteasome activator binding
Parent terms: is a protein-containing complex binding
